Organism: Homo sapiens
Source: Enrichr library DisGeNET
Set type: genes associated with a disease
Resource: https://www.disgenet.org

Genes (36):
- MITF (melanocyte inducing transcription factor)
- CRIM1 (cysteine rich transmembrane BMP regulator 1)
- NSRP1 (nuclear speckle splicing regulatory protein 1)
- WIPF1 (WAS/WASL interacting protein family member 1)
- MPPED2 (metallophosphoesterase domain containing 2)
- HLF (HLF transcription factor, PAR bZIP family member)
- CASQ2 (calsequestrin 2)
- CACNB2 (calcium voltage-gated channel auxiliary subunit beta 2)
- NFIA (nuclear factor I A)
- TKT (transketolase)
- PRKCA (protein kinase C alpha)
- SIPA1L1 (signal induced proliferation associated 1 like 1)
- MAPT (microtubule associated protein tau)
- CASC20 (cancer susceptibility 20)
- GOSR2 (golgi SNAP receptor complex member 2)
- TRIM63 (tripartite motif containing 63)
- LITAF (lipopolysaccharide induced TNF factor)
- VTI1A (vesicle transport through interaction with t-SNAREs 1A)
- SCN10A (sodium voltage-gated channel alpha subunit 10)
- FADS2 (fatty acid desaturase 2)
- HIVEP1 (HIVEP zinc finger 1)
- LRIG1 (leucine rich repeats and immunoglobulin like domains 1)
- KLF12 (KLF transcription factor 12)
- LRCH1 (leucine rich repeats and calponin homology domain containing 1)
- CLCN6 (Cl-/H+ antiporter 6)
- GSS (glutathione synthetase)
- FHOD3 (formin homology 2 domain containing 3)
- HEATR5B (HEAT repeat containing 5B)
- STRN (striatin)
- TBX5 (T-box transcription factor 5)
- PRDM16 (PR/SET domain 16)
- CAND2 (cullin associated and neddylation dissociated 2 (putative))
- EXOG (exo/endonuclease G)
- SCN5A (sodium voltage-gated channel alpha subunit 5)
- SETBP1 (SET binding protein 1)
- USP25 (ubiquitin specific peptidase 25)

Gene list: QRS complex feature
